Disease: Hyperextensible skin
Species: Homo sapiens
Database: DisGeNET, all sources
UMLS: C0241074
Class: Finding

Score 0.1 to 0.3 (50):
AEBP1, ABCC6, ATP7A, BRAF, C1R, C1S, COL1A1, COL1A2, COL5A1, COL5A2, SLC26A2, FBN1, FGD1, FGF10, FGFR3, FGFR2, FLNA, GRIN2B, KRAS, PAX2, PDGFRB, ENPP1, PLOD1, MAP2K1, MAP2K2,
PTPN11, PYCR1, ALDH18A1, RAF1, SKI, TNXB, TRPS1, SLC7A7, ADAMTS2, AKT3, PRDM5, B4GALT7, EXOC6B, MED13L, RIN2, FKBP14, XYLT2, SLC2A10, ANTXR1, ZNF469, SLC39A13, GORAB, CHST14, TWIST2, B3GALT6
